glycosylphosphatidylinositol-mannosyltransferase I complex
Homo sapiens, Gene Ontology annotations

A protein complex that is involved in the transfer of the four mannoses in the GPI-anchor precursor. In yeast S. cerevisiae this complex consists of Pbn1p and Gpi14p and in rat this complex consists of PIG-X and PIG-M.

Identifier: GO:1990529
Parent terms: is a mannosyltransferase complex; is a endoplasmic reticulum protein-containing complex
Aspect: cellular component
Evidence codes: IBA biological aspect of ancestor; ISS sequence or structural similarity; NAS non-traceable author statement

Genes annotated directly (2):
- PIGM (phosphatidylinositol glycan anchor biosynthesis class M): part of, NAS PMID:32156170; ISS; IBA
- PIGX (phosphatidylinositol glycan anchor biosynthesis class X): part of, NAS PMID:32156170
